hsa-miR-661
Homo sapiens, Harmonizome dataset MiRTarBase microRNA Targets

microRNA 661. microRNAs (miRNAs) are short (20-24 nt) non-coding RNAs that are involved in post-transcriptional regulation of gene expression in multicellular organisms by affecting both the stability and translation of mRNAs. miRNAs are transcribed by RNA polymerase II as part of capped and polyadenylated primary transcripts (pri-miRNAs) that can be either protein-coding or non-coding. The primary transcript is cleaved by the Drosha ribonuclease III enzyme to produce an approximately 70-nt stem-loop precursor miRNA (pre-miRNA), which is further cleaved by the cytoplasmic Dicer ribonuclease to generate the mature miRNA and antisense miRNA star (miRNA*) products. The mature miRNA is incorporated into a RNA-induced silencing complex (RISC), which recognizes target mRNAs through imperfect base pairing with the miRNA and most commonly results in translational inhibition or destabilization of the target mRNA. The RefSeq represents the predicted microRNA stem-loop. [provided by RefSeq, Sep 2009] (NCBI Entrez Gene Database, 724031)

Link: http://mirtarbase.mbc.nctu.edu.tw/php/detail.php?mirtid=MIRT000033
Set type: microRNA
Association: target gene-microRNA associations from low-throughput or high-throughput microRNA targeting studies
Measurement: association by data aggregation

Genes (6):
MCL1, MTA1, MTA2, NECTIN1, STARD10, VCL
